Organism: Homo sapiens
Source: ChEA3 tissue library, muscle
Content: genes co-expressed with the factor in samples of this tissue

Co-expressed genes (300):
RP11-432M8.9, PRAMEF11, HNRNPCL1, SSU72L4, RP11-735A19.2, RP11-321E2.6, PRAMEF1, TRIM53AP, FRG2EP, MBD3L2, PRAMEF7, TRIM53BP, SNAI1P1, RP11-60C6.6, TRIM49D1, AC004870.5, MBD3L3, PRAMEF10, PRAMEF14, KDM4E, RP11-432M8.8, SSU72L2, RP11-432M8.13, TRIM64B, PRAMEF12,
TRIM49B, TRIM51G, TRIM51HP, LEUTX, DUXA, PRAMEF5, PRAMEF2, TRIM51FP, PRELID3BP6, RP11-56P9.11, PRAMEF28P, TRIM49D2, SSU72L5, PRELID3BP4, RP11-432M8.11, PRAMEF20, CTC-512J14.5, RPL7P35, TRIM48, RP11-707M1.9, RP11-321E2.10, PRAMEF22, RP11-60C6.5, PRAMEF6, DPPA3,
PRAMEF4, ZSCAN5DP, HNRNPCL2, PRAMEF27, RFPL4B, TRIM53CP, RP11-63E5.1, ZSCAN4, RP11-366M4.19, ZNF217, PRAMEF32P, FAM90A28P, FRG2B, MBD3L5, PRAMEF30P, PRR23D1, FRG2, TRIM51DP, RP11-219H23.2, PRAMEF8, RP11-88I21.1, ZNF280A, RP11-321E2.11, PRAMEF15, TRIM51,
AC073135.3, PRAMEF17, TRIM51BP, RP11-432M8.17, PRR23D2, RP11-321E2.13, NLRP4, ZSCAN5C, TRIM43B, ZNF679, ZNF705EP, TRIM49, CT476828.11, CT476828.22, RP11-432M8.2, CTB-25J19.1, PNP, RP11-554D14.4, FRG2FP, RBBP6, RP11-60C6.8, HNRNPCL3, ALPG, PRAMEF18, FAM90A23,
PRSS58, ALYREF, SSU72L6, FRG2C, RFPL4A, SLC34A2, KLF18, B3GALNT2P1, RP11-432M8.12, CCNA1, PRAMEF33, TRIM43, DBR1, FAM90A27P, RP11-265D19.6, PRAMEF26, TRIM43CP, RP11-738O11.9, PRAMEF35P, ZNF705A, RP11-366M4.8, NT5C1B-RDH14, KHDC1P1, TRIM51CP, RP11-471N19.1,
PRAMEF36P, RFPL2, CTD-2325A15.3, FAM90A25P, RP11-107P7.1, NT5C1B, USP29, DUXB, RP11-432M8.19, TRIM49C, SIAH1, TPRX1, AC084121.17, KHDC1L, PRAMEF9, RP11-123G9.1, UBTFL7, RFPL4AL1, RFPL1, C1DP3, NXF1, TAF4B, RP11-366M4.14, NEUROG2, PRAMEF25,
DNTT, RP11-313I2.7, TRIM64, RP11-321E2.5, GTF2F1, C1DP2, TRIM64FP, TPRX2, TFIP11, RP11-506B6.7, RP11-72M10.5, KLF17, ZNF296, DEFB119, ATP5PBP7, ZNF735, TRIM51EP, RP11-56P9.4, RFPL3S, PTP4A1, UBTFL5, RP11-257K9.8, PRR20C, RP11-351I21.7, RP11-440D17.1,
CTC-360J11.5, PRELID3BP7, KRT19P1, FOXO1B, PRAMEF13, FOXR1, ATP5PBP3, CLEC17A, CTD-2132H18.5, ODC1, RP11-440D17.5, C1DP4, RP11-432M8.16, RP11-1217F2.22, RP11-313I2.10, STARP1, AC073135.2, ZNF214, FAM90A2P, ZNF551, PRR20A, PRR20B, PRR20D, PRR20E, FAM90A17,
OR10H1, AL008723.1, UBTFL1, ZNF705D, ZIM3, PRAMEF31P, ZNF705G, CTC-360J11.6, USP17L7, TRIM64EP, FAM90A10, ZNHIT6, RP11-432M8.20, SRSF8, AP000648.3, SPTY2D1, RP11-554D14.5, BRDTP1, AC079395.1, RP11-360K13.2, BECN2, RBMXP4, RFPL3, SPAG11A, CTR9,
ARC, ALG1L15P, RP11-72M10.7, RP11-321E2.2, UBTFL6, RP11-72M10.2, SPMAP2, RP11-440D17.2, FAM90A15, H1-6, RP11-292I17.1, RP11-1236K1.8, RP11-432M8.3, NFYA, OR2W6P, EOMES, AC009237.4, INSM1, PHB1P11, UBTFL3, TRIM64DP, RP11-404J24.1, RP11-72M10.8, CCR8, AC018892.8,
CKBP1, SPANXN3, MAP2K4P1, RP11-163O19.16, RP11-435F17.3, RP11-357K9.2, UBTFL2, BHLHE22, FAM218A, OXSR1, RP13-177J6.4, TRIM36, CH17-223I5.1, USP17L8, RP11-1195F20.7, CTB-14A14.2, FAM90A13, KLHL15, AL031601.4, CTC-287O8.1, KRT8P50, SIRT1, SSU72P6, DUSP21, FBXO33,
OR2B6, PSPN, PRAMEF34P, YTHDC1, EEF1A1P36, RPS17P11, UTS2, DDIAS, SRRT, HMGB3P23, RP11-369J21.11, FAHD2P1, OR4A16, CTD-2353N24.1, SSU72L3, SLC10A4, RP11-10F11.3, EXOSC10, WDR47, SETP21, MED26, SPANXN5, AVPI1, LINC03052, RP11-358N4.6

Transcription factor: ZSCAN5B (zinc finger and SCAN domain containing 5B)
